Organism: Homo sapiens
Source: Enrichr library GTEx Tissues V8 2023
Set type: genes expressed above or below average in a tissue or tissue sample
Resource: https://gtexportal.org/home/

Up-regulated or higher (100):
- ACSM3 (acyl-CoA synthetase medium chain family member 3)
- ADAMTS1 (ADAM metallopeptidase with thrombospondin type 1 motif 1)
- ADAMTS16 (ADAM metallopeptidase with thrombospondin type 1 motif 16)
- ADRB3 (adrenoceptor beta 3)
- AMHR2 (anti-Mullerian hormone receptor type 2)
- ANGPTL5 (angiopoietin like 5)
- ARX (aristaless related homeobox)
- ASIP (agouti signaling protein)
- BAMBI (BMP and activin membrane bound inhibitor)
- BNC2 (basonuclin zinc finger protein 2)
- BST2 (bone marrow stromal cell antigen 2)
- C7 (complement C7)
- CASP9 (caspase 9)
- CDH11 (cadherin 11)
- CDH23 (cadherin related 23)
- CDK15 (cyclin dependent kinase 15)
- CHST7 (carbohydrate sulfotransferase 7)
- CLSTN2 (calsyntenin 2)
- CPZ (carboxypeptidase Z)
- CRYGD (crystallin gamma D)
- DET1 (DET1 partner of COP1 E3 ubiquitin ligase)
- DRC9 (dynein regulatory complex subunit 9)
- ECEL1 (endothelin converting enzyme like 1)
- EML5 (EMAP like 5)
- EPCIP (exosomal polycystin 1 interacting protein)
- FKBP7 (FKBP prolyl isomerase 7)
- FOXL2 (forkhead box L2)
- FOXL2NB (FOXL2 neighbor)
- FPGS (folylpolyglutamate synthase)
- GALNT10 (polypeptide N-acetylgalactosaminyltransferase 10)
- GATA4 (GATA binding protein 4)
- GATA6 (GATA binding protein 6)
- GLI2 (GLI family zinc finger 2)
- GREB1 (growth regulating estrogen receptor binding 1)
- GSTM2 (glutathione S-transferase mu 2)
- GSTM5 (glutathione S-transferase mu 5)
- HNRNPA1 (heterogeneous nuclear ribonucleoprotein A1)
- HS3ST1 (heparan sulfate-glucosamine 3-sulfotransferase 1)
- HS6ST2 (heparan sulfate 6-O-sulfotransferase 2)
- IGFBP5 (insulin like growth factor binding protein 5)
- IGSF10 (immunoglobulin superfamily member 10)
- INHA (inhibin subunit alpha)
- KCNMB2 (potassium calcium-activated channel subfamily M regulatory beta subunit 2)
- KLHDC8A (kelch domain containing 8A)
- LHX9 (LIM homeobox 9)
- LPAR4 (lysophosphatidic acid receptor 4)
- LRRC17 (leucine rich repeat containing 17)
- MCC (MCC regulator of Wnt signaling pathway)
- MDK (midkine)
- METAP1D (methionyl aminopeptidase type 1D, mitochondrial)
- MEX3A (mex-3 RNA binding family member A)
- MMP21 (matrix metallopeptidase 21)
- NBL1 (NBL1, DAN family BMP antagonist)
- NECAB3 (N-terminal EF-hand calcium binding protein 3)
- NFATC4 (nuclear factor of activated T cells 4)
- NR2F2 (nuclear receptor subfamily 2 group F member 2)
- NRK (Nik related kinase)
- NXPH2 (neurexophilin 2)
- NYNRIN (NYN domain and retroviral integrase containing)
- OBSL1 (obscurin like cytoskeletal adaptor 1)
- PDGFRA (platelet derived growth factor receptor alpha)
- PEG3 (paternally expressed 3)
- PHF6 (PHD finger protein 6)
- PROK1 (prokineticin 1)
- PTK7 (protein tyrosine kinase 7 (inactive))
- RASL11B (RAS like family 11 member B)
- RBP1 (retinol binding protein 1)
- ROBO3 (roundabout guidance receptor 3)
- RPL35A (ribosomal protein L35a)
- RPL5 (ribosomal protein L5)
- RPS27 (ribosomal protein S27)
- RPS3 (ribosomal protein S3)
- RPS8 (ribosomal protein S8)
- SIGLEC11 (sialic acid binding Ig like lectin 11)
- SIGLEC16 (sialic acid binding Ig like lectin 16 (gene/pseudogene))
- SIMC1 (SUMO interacting motifs containing 1)
- SLC7A2 (solute carrier family 7 member 2)
- SLC8B1 (solute carrier family 8 member B1)
- SNCAIP (synuclein alpha interacting protein)
- SOX4 (SRY-box transcription factor 4)
- ST13 (ST13 Hsp70 interacting protein)
- SULF2 (sulfatase 2)
- SULT1C4 (sulfotransferase family 1C member 4)
- SYTL4 (synaptotagmin like 4)
- TCEAL4 (transcription elongation factor A like 4)
- TCEAL9 (transcription elongation factor A like 9)
- TENM4 (teneurin transmembrane protein 4)
- TMEM221 (transmembrane protein 221)
- TMEM98 (transmembrane protein 98)
- TRABD2A (TraB domain containing 2A)
- TSHZ3 (teashirt zinc finger homeobox 3)
- TTC8 (tetratricopeptide repeat domain 8)
- UBXN8 (UBX domain protein 8)
- VLDLR (very low density lipoprotein receptor)
- VWCE (von Willebrand factor C and EGF domains)
- WFIKKN2 (WAP, follistatin/kazal, immunoglobulin, kunitz and netrin domain containing 2)
- WIPF3 (WAS/WASL interacting protein family member 3)
- WT1 (WT1 transcription factor)
- ZNF556 (zinc finger protein 556)
- ZNF66 (zinc finger protein 66)

Set: Ovary Female 50-59
